DUSP13A (Homo sapiens): relations recorded in curated interaction databases

DUSP13A interacts with ACLY (BioGRID) [PMID 27432908]; ACOT9 (BioGRID) [PMID 27432908]; ACTR10 (BioGRID) [PMID 27432908]; ACTR1A (BioGRID) [PMID 27432908]; ACTR1B (BioGRID) [PMID 27432908]; AHCYL1 (BioGRID) [PMID 28675297]; AK6 (BioGRID) [PMID 27432908]; AKT1 (BioGRID) [PMID 27432908]; ANKRD28 (BioGRID) [PMID 28675297]; ATXN1 (BioGRID) [PMID 29852174]; CACYBP (BioGRID) [PMID 27432908]; CALCOCO1 (BioGRID) [PMID 25416956, 32296183]; CALR (BioGRID) [PMID 27432908]; CARD9 (BioGRID) [PMID 25416956, 32296183]; CCDC85B (BioGRID/HPRD) [PMID 16189514]; CCS (BioGRID) [PMID 27432908]; CNN3 (BioGRID) [PMID 27432908]; COPS8 (BioGRID) [PMID 27432908]; CPOX (BioGRID) [PMID 27432908]; CSTB (BioGRID) [PMID 27432908]; DCTN1 (BioGRID) [PMID 27432908]; DCTN2 (BioGRID) [PMID 27432908]; DCTN3 (BioGRID) [PMID 27432908]; DCTN4 (BioGRID) [PMID 27432908]; DCTPP1 (BioGRID) [PMID 27432908].
DUSP13A interacts with DHRS4 (BioGRID) [PMID 27432908]; DICER1 (BioGRID) [PMID 28675297]; DLST (BioGRID) [PMID 27432908]; DNPEP (BioGRID) [PMID 27432908]; DOCK7 (BioGRID) [PMID 27432908]; DUSP12 (BioGRID) [PMID 27432908]; DUSP3 (BioGRID) [PMID 27432908]; DUSP4 (BioGRID) [PMID 27432908]; DUT (BioGRID) [PMID 27432908]; EIF5A (BioGRID) [PMID 27432908]; EXOSC6 (BioGRID) [PMID 27432908]; EXOSC8 (BioGRID) [PMID 27432908]; FASN (BioGRID) [PMID 28675297]; FKBP10 (BioGRID) [PMID 27432908]; GAPVD1 (BioGRID) [PMID 27432908, 28675297]; GFM1 (BioGRID) [PMID 27432908]; GINS4 (BioGRID) [PMID 27432908]; GRB2 (BioGRID) [PMID 27432908]; HECTD1 (BioGRID) [PMID 28675297]; HLA-DRB5 (BioGRID) [PMID 27432908]; HOOK2 (BioGRID) [PMID 25416956]; HSF2BP (BioGRID) [PMID 32296183]; HSPD1 (BioGRID) [PMID 28675297]; INCA1 (BioGRID) [PMID 32296183]; ISCA2 (BioGRID) [PMID 27432908].
DUSP13A interacts with KCTD6 (BioGRID) [PMID 27432908]; LACRT (BioGRID) [PMID 27432908]; LMNA (BioGRID) [PMID 24623722, 25416956, 32296183]; LRPPRC (BioGRID) [PMID 28675297]; MAPK1 (BioGRID) [PMID 28675297]; MIPOL1 (BioGRID) [PMID 27432908]; MTHFD2 (BioGRID) [PMID 27432908]; NACC1 (BioGRID) [PMID 27432908]; NAGLU (BioGRID) [PMID 27880917]; NCOA2 (BioGRID) [PMID 27432908]; NFU1 (BioGRID) [PMID 27432908]; NT5DC2 (BioGRID) [PMID 27432908]; NUP107 (BioGRID) [PMID 27880917]; NUP98 (BioGRID) [PMID 27880917]; OTUB1 (BioGRID) [PMID 27432908]; OTUD5 (BioGRID) [PMID 27432908]; P4HB (BioGRID) [PMID 27432908]; PCMT1 (BioGRID) [PMID 27432908]; PCNA (IntAct) [PMID 26030842]; PDE4D (BioGRID) [PMID 27432908]; PDIA3 (BioGRID) [PMID 27432908]; PDIA6 (BioGRID) [PMID 27432908, 28675297]; PGAM1 (BioGRID) [PMID 27432908]; PITHD1 (BioGRID) [PMID 27432908]; PLEKHG4 (BioGRID) [PMID 32296183].
DUSP13A interacts with PPA1 (BioGRID) [PMID 27432908]; PPA2 (BioGRID) [PMID 27432908]; PPP2CA (BioGRID) [PMID 28675297]; PPP2R1A (BioGRID) [PMID 28675297]; PPP2R2A (BioGRID) [PMID 28675297]; PPP6R2 (BioGRID) [PMID 28675297]; PPP6R3 (BioGRID) [PMID 28675297]; PRDX3 (BioGRID) [PMID 27432908]; PRDX4 (BioGRID) [PMID 28675297]; PRDX5 (BioGRID) [PMID 27432908]; PRDX6 (BioGRID) [PMID 27432908]; PSME3 (BioGRID) [PMID 28675297]; PTPN11 (BioGRID) [PMID 27432908]; RPGRIP1L (BioGRID) [PMID 27880917]; RPL36 (BioGRID) [PMID 27432908]; SDHB (BioGRID) [PMID 27432908]; SERPINB6 (BioGRID) [PMID 27432908]; SH2B2 (BioGRID) [PMID 32296183]; SHCBP1 (BioGRID) [PMID 28675297]; SMURF1 (HPRD) [PMID 15761153]; STIP1 (BioGRID) [PMID 28675297]; TRAF1 (BioGRID) [PMID 32296183]; TXN (BioGRID) [PMID 27432908]; TXNDC5 (BioGRID) [PMID 27432908, 28675297]; UBA5 (BioGRID) [PMID 27432908].
DUSP13A interacts with USP47 (BioGRID) [PMID 28675297]; WARS1 (BioGRID) [PMID 27432908]; WDR45B (BioGRID) [PMID 27432908]; ZRANB1 (BioGRID) [PMID 32296183].